PID_TRKR_PATHWAY
Rattus norvegicus, MSigDB C2, Enrichment Map gene sets

Note: members projected from human orthologs

Genes (55):
- Prkci (protein kinase C, iota)
- Shc3 (SHC adaptor protein 3)
- Hras (HRas proto-oncogene, GTPase)
- Mcf2l (MCF.2 cell line derived transforming sequence-like)
- Elmo1 (engulfment and cell motility 1)
- Shc2 (SHC adaptor protein 2)
- Nedd4l (NEDD4 like E3 ubiquitin protein ligase)
- Grb2 (growth factor receptor bound protein 2)
- Rit2 (Ras-like without CAAX 2)
- Map2k1 (mitogen activated protein kinase kinase 1)
- Abl1 (ABL proto-oncogene 1, non-receptor tyrosine kinase)
- Frs3 (fibroblast growth factor receptor substrate 3)
- Ptpn11 (protein tyrosine phosphatase, non-receptor type 11)
- Tiam1 (TIAM Rac1 associated GEF 1)
- Rap1a (RAP1A, member of RAS oncogene family)
- Ntrk2 (neurotrophic receptor tyrosine kinase 2)
- Prkcz (protein kinase C, zeta)
- Ntrk1 (neurotrophic receptor tyrosine kinase 1)
- Pik3r1 (phosphoinositide-3-kinase regulatory subunit 1)
- Rasa1 (RAS p21 protein activator 1)
- Kras (KRAS proto-oncogene, GTPase)
- Crkl (CRK like proto-oncogene, adaptor protein)
- Nras (NRAS proto-oncogene, GTPase)
- Dnaja3 (DnaJ heat shock protein family (Hsp40) member A3)
- Crk (CRK proto-oncogene, adaptor protein)
- Dynlt1 (dynein light chain Tctex-type 1)
- Bdnf (brain-derived neurotrophic factor)
- Ntf3 (neurotrophin 3)
- Rac1 (Rac family small GTPase 1)
- Faim (Fas apoptotic inhibitory molecule)
- Maged1 (MAGE family member D1)
- Plcg1 (phospholipase C, gamma 1)
- Ntf4 (neurotrophin 4)
- Ehd4 (EH-domain containing 4)
- Ngf (nerve growth factor)
- Dnm1 (dynamin 1)
- Gipc1 (GIPC PDZ domain containing family, member 1)
- Stat3 (signal transducer and activator of transcription 3)
- Gab1 (GRB2-associated binding protein 1)
- Shc1 (SHC adaptor protein 1)
- Frs2 (fibroblast growth factor receptor substrate 2)
- Rit1 (Ras-like without CAAX 1)
- Gab2 (GRB2-associated binding protein 2)
- Rap1b (RAP1B, member of RAS oncogene family)
- Mapk3 (mitogen activated protein kinase 3)
- Mapk1 (mitogen activated protein kinase 1)
- Sqstm1 (sequestosome 1)
- Ntrk3 (neurotrophic receptor tyrosine kinase 3)
- Rhoa (ras homolog family member A)
- Ccnd1 (cyclin D1)
- Rhog (ras homolog family member G)
- Ngfr (nerve growth factor receptor)
- Rgs19 (regulator of G-protein signaling 19)
- Matk (megakaryocyte-associated tyrosine kinase)
- Sos1 (SOS Ras/Rac guanine nucleotide exchange factor 1)
